substrate adhesion-dependent cell spreading
Mus musculus, Gene Ontology annotations

The morphogenetic process that results in flattening of a cell as a consequence of its adhesion to a substrate.

Identifier: GO:0034446
Synonyms: cell spreading during cell substrate adhesion; substrate adhesion dependent cell spreading
Parent terms: is a cell-substrate adhesion
Aspect: biological process
Evidence codes: IBA biological aspect of ancestor; IDA direct assay; IEA electronic annotation; IGI genetic interaction; IMP mutant phenotype; ISO sequence orthology; ISS sequence or structural similarity

Genes annotated directly (28):
- Rac1 (Rac family small GTPase 1): acts upstream of or within, IDA PMID:18156211 | involved in, IMP (happens during neutrophil chemotaxis) PMID:19625648; IEA; ISO
- Fermt2 (fermitin family member 2): involved in, IMP PMID:18483218
- Kif14 (kinesin family member 14): acts upstream of or within, ISO PMID:23209302
- Ilk (integrin linked kinase): involved in, IBA; ISO; IEA
- Rab1a (RAB1A, member RAS oncogene family): involved in, IMP PMID:20639577
- Micall2 (MICAL-like 2): involved in, IMP PMID:23890175
- Axl (AXL receptor tyrosine kinase): acts upstream of or within, IMP (occurs in platelet) PMID:15650770 | involved in, IEA
- Radil (Ras association and DIL domains): acts upstream of or within, ISO PMID:23209302 | involved in, IBA
- Mertk (MER proto-oncogene tyrosine kinase): acts upstream of or within, IMP (occurs in platelet) PMID:15650770 | involved in, IEA
- Popdc1 (popeye domain cAMP effector 1): involved in, IDA PMID:20057356
- Lamc1 (laminin, gamma 1): involved in, ISO
- Fzd7 (frizzled class receptor 7): acts upstream of or within, IMP PMID:18156211
- Fer (FER tyrosine kinase): involved in, IMP PMID:16176974
- Fndc3b (fibronectin type III domain containing 3B): acts upstream of or within, IMP (occurs in fibroblast) PMID:19138685
- Fzd4 (frizzled class receptor 4): acts upstream of or within, IMP PMID:18156211
- Itga4 (integrin alpha 4): involved in, ISO
- Srcin1 (SRC kinase signaling inhibitor 1): involved in, ISS; ISO
- Src (src proto-oncogene, non-receptor tyrosine kinase): acts upstream of or within, IDA PMID:11864995
- Tyro3 (TYRO3 protein tyrosine kinase 3): acts upstream of or within, IMP (occurs in platelet) PMID:15650770 | involved in, IEA
- Abl1 (Abl proto-oncogene 1, non-receptor tyrosine kinase): acts upstream of or within, IDA PMID:11864995
- Lamb1 (laminin B1): involved in, IBA; IEA; ISO
- Tek (TEK receptor tyrosine kinase): involved in, ISS; ISO
- Vamp3 (vesicle-associated membrane protein 3): involved in, IDA PMID:20057356
- Srgap2 (SLIT-ROBO Rho GTPase activating protein 2): involved in, ISO
- Pxn (paxillin): acts upstream of or within, IMP (occurs in fibroblast) PMID:23658024 | involved in, IBA
- Akip1 (A kinase interacting protein 1): acts upstream of or within, IGI with Csf1 PMID:17227220; IGI with Rac1 PMID:17227220
- Parva (parvin, alpha): involved in, IMP PMID:19798050; IBA; IEA; ISO
- Sfrp1 (secreted frizzled-related protein 1): acts upstream of or within, ISO PMID:18156211

Genes annotated directly: involved in, IEA; ISO (7):
- Fn1 (fibronectin 1)
- Lama5 (laminin, alpha 5)
- Itga8 (integrin alpha 8)
- Itgav (integrin alpha V)
- Itgb3 (integrin beta 3)
- Itgb7 (integrin beta 7)
- Efna1 (ephrin A1)

Genes annotated directly: involved in, ISS; IEA; ISO (6):
- Ephb3 (Eph receptor B3)
- Fermt3 (fermitin family member 3)
- Peak1 (pseudopodium-enriched atypical kinase 1)
- Antxr1 (anthrax toxin receptor 1)
- Rhoa (ras homolog family member A)
- Epha1 (Eph receptor A1)

Genes annotated directly: involved in, IBA (7):
Lamb2, Lamb3, Megf11, Megf9, Ntn4, Parvb, Parvg
